Transcription factor: PRDM15 (PR/SET domain 15)
Species: Homo sapiens
Database: ChEA3 tissue library, breast
Content: genes co-expressed with the factor in samples of this tissue

Co-expressed genes (300):
ZNF790, ZNF16, SIGLEC11, AL360294.1, RBFOX3, PLEKHD1, STRC, PTPRVP, GGT3P, OR52B2, GOLGA8S, RABL2B, GPR61, OTOG, C9orf85, RP11-12A20.4, ESCO1, MAGEB5, HMGB4, RP11-365D9.1, GPN2, INKA2, P2RX6, MED15P7, CES4A,
RP11-118D22.3, RP11-505K9.3, GOLGA2P1, LRRC66, KRT18P61, AC073091.2, ZP3, RP5-1059H15.1, OLIG3, HOXB1, SPDYE19P, RP11-224O19.5, CCDC140, KIAA1614, RP11-638O6.1, ELOCP32, CCNT2P1, KRTAP10-10, ABC9-43961700F1.1, GPHA2, OR52A1, HNRNPA1P40, FLYWCH1P1, KRTAP9-3, NUTM1,
RP4-614C10.1, AC009014.3, CA15P1, CCDC149, KRTAP9-8, RP11-88L20.1, MTCYBP10, CTD-2343P13.1, RP11-434C1.5, REXO1L3P, AF121897.4, OR6C4, MYCLP2, KRT18P4, FAM220BP, AC007908.1, RP11-278L15.4, TAAR5, MIPEPP1, OR5B3, KRTAP9-2, RP11-615I2.3, RP11-478B9.3, MRPS33P3, CDK20,
TECTB, RFPL3, RP11-48O20.5, RP11-278L15.3, ZNF19, LLNLF-136C3.1, SPATA31C2, ZNF713, AKR1D1P1, GAMTP2, RP4-593A12.1, MTND2P20, KCNK16, FEM1AP4, EXOSC3P2, PRDX3P3, RP11-359P18.5, NEK4P2, CEACAMP5, AC007136.1, RP11-544H14.1, GGTLC4P, PRAMEF26, MED15P6, IGHV2OR16-5,
KLF8, AC005077.5, RP11-986E7.2, AC090505.5, RP11-427E4.1, RP11-138A23.1, RP11-98P2.1, DKKL1, TMEM97P2, RP11-158L12.2, ZSCAN10, MTND4P25, RP11-366M4.18, RP11-144A16.5, ANKS6, RP4-810F7.1, TMEM273, RP11-385M4.3, AKR1B1P6, BCLAF1P1, AC069154.4, GGT8P, RP11-575G13.3, ZNF346, CCL17,
HAUS8, IGHV3OR16-16, AC004987.10, ZNF526, RPS12P15, GGTLC5P, RPS11P6, HNRNPA1P69, SOST, MTHFD2P4, AC073150.6, DCAF13P3, RP11-98L5.5, ARL5AP2, UNC93B6, VAX2, RP11-21G20.4, RP11-295B17.6, RP4-753D5.3, DNAJB3P, CTC-327F10.1, LINC02694, STRCP1, FAM153B, ANKRD63,
GLI1, RP11-228G3.1, RP11-758H6.1, KRTAP12-3, IGKV2OR2-1, QRSL1P2, AL133247.3, TEX56P, ATOH1, CCNB1IP1P1, EIF2AP4, FEM1AP2, CCDC187, HCN4, ARGFXP1, RP11-428F18.2, TBC1D22A, PRAMEF11, MTND4P21, PIP5K1P2, RFPL3S, GSTA5, GDF5-AS1, UNGP1, RCC2P7,
FLJ42102, CFC1B, ACCS, SLC25A53, PRPH, CTD-2315A10.2, JADE2, RP11-813B8.2, INPP4A, FGF22, RP11-265D19.7, RPL7P25, GUCY2GP, RP11-191L9.5, RAB9BP1, ELOCP30, SATL1, RNF113B, OPA3, C1orf94, TP53TG3GP, AKR1B10P1, BPIFA4P, NUP210P1, ZFP14,
AF003529.2, NME1P1, CICP13, YRDCP2, RP11-252A24.2, HYAL6P, COG8, CTD-2008P7.7, ZNF599, OR1P1, RP11-740D6.3, ZNF234, RP11-507J18.1, OR4R3P, PHKBP1, DNAH3, RP11-96K14.1, TLCD3B, RP4-663N10.3, TESPA1, SLC6A17, MUC12, PHB1P2, OR51R1P, LMBR1L,
OR5AK3P, FEM1AP1, RAET1M, ACER1, OR7E4P, MTND5P23, OR8B12, MTND6P10, ZNF726, UBE3AP2, ACBD7, STKLD1, OR51I1, MTHFD1P1, CFL1P7, FAM153A, RP11-834C11.7, SEMA4F, GABPB2, SNX18P23, ZNF793, MROH3P, CDIPTOSP, RCC2P5, CSTP2,
CTD-2336O2.2, FSD1, SMG1P7, PHB1P14, RP11-203I2.2, C2CD4D, C19orf84, SLC24A4, RNF138P2, OR5AL1, RP3-486D24.1, RP11-841C19.4, CYB5R5, TRBV6-4, RP13-580B18.2, RP11-344L13.1, ZNF705G, FRG1HP, DPY19L2P2, SPATA22, RPL5P16, ANKRD33, PMS2CL, BNIP3P2, RP11-272M24.2,
RASEF, NPC1L1, HTRA4, OR10AF1P, AC009541.1, AL928654.7, RP11-249C24.12, LILRP1, CLEC16A, SLC2A5, ZNF587P1, DRAXIN, PRDM7, AC020983.5, RPL23AP54, RP11-361M10.3, OPRD1, RP4-609E1.2, RP3-455E7.1, OR5AR1, CDC20P1, ACOT11, KLF18, PSD2, OR10N1P
